TMPRSS5 (Homo sapiens): relations recorded in curated interaction databases

TMPRSS5 interacts with ACAD10 (BioGRID) [PMID 33961781]; ADGRG6 (BioGRID) [PMID 33961781]; ARF5 (BioGRID) [PMID 26186194]; BDH1 (BioGRID) [PMID 26186194]; CDC42SE2 (BioGRID) [PMID 26186194, 33961781]; CHST14 (BioGRID) [PMID 33961781]; CLGN (BioGRID) [PMID 33961781]; CLN6 (BioGRID) [PMID 33961781]; CTBS (BioGRID) [PMID 33961781]; DDX19B (BioGRID) [PMID 33961781]; DECR2 (BioGRID) [PMID 33961781]; EDEM2 (BioGRID) [PMID 33961781]; FBXO7 (BioGRID) [PMID 27503909]; FKBP8 (BioGRID) [PMID 33961781]; GPAT2 (BioGRID) [PMID 33961781]; HNRNPL (BioGRID) [PMID 28611215]; HSPA2 (BioGRID) [PMID 33961781]; HSPA5 (BioGRID) [PMID 33961781]; HSPA8 (BioGRID) [PMID 33961781]; ICAM1 (BioGRID) [PMID 33961781]; LMAN2L (BioGRID) [PMID 33961781]; MCL1 (BioGRID) [PMID 33961781]; N4BP2L2 (IntAct/BioGRID) [PMID 26186194, 28514442, 33961781]; NR2F2 (BioGRID) [PMID 33961781]; PISD (BioGRID) [PMID 33961781].
TMPRSS5 interacts with RPS27 (BioGRID) [PMID 33961781]; SLC25A14 (BioGRID) [PMID 33961781]; SLC25A40 (BioGRID) [PMID 33961781]; STARD3 (BioGRID) [PMID 33961781]; STX17 (BioGRID) [PMID 33961781]; TFAP2A (IntAct) [PMID 24835590]; TM9SF4 (BioGRID) [PMID 33961781]; TMEM214 (BioGRID) [PMID 26186194]; TOMM40 (BioGRID) [PMID 33961781]; TOR3A (BioGRID) [PMID 26186194]; TRABD (BioGRID) [PMID 33961781]; TUBA1A (BioGRID) [PMID 33961781]; TUBA1C (BioGRID) [PMID 33961781]; TUBA4A (BioGRID) [PMID 33961781]; TUBB (BioGRID) [PMID 33961781]; TUBB2A (BioGRID) [PMID 33961781]; TUBB3 (BioGRID) [PMID 33961781]; TUBB4A (BioGRID) [PMID 33961781]; TUBB4B (BioGRID) [PMID 33961781]; TUBB6 (BioGRID) [PMID 33961781]; TUBB8 (BioGRID) [PMID 33961781]; YBEY (BioGRID) [PMID 26186194].